regulation of phospholipid metabolic process
Rattus norvegicus, Gene Ontology annotations

Any process that modulates the frequency, rate or extent of phospholipid metabolic process.

Identifier: GO:1903725
Synonyms: regulation of phospholipid metabolism
Parent terms: is a regulation of lipid metabolic process; is a regulation of phosphorus metabolic process
Regulates: regulates phospholipid metabolic process
Child terms with annotated genes: regulation of phosphatidylinositol dephosphorylation (5); regulation of phospholipid catabolic process (9); regulation of phospholipid biosynthetic process (26); regulation of phosphatidylcholine metabolic process (10); regulation of phosphatidylethanolamine metabolic process (1); regulation of cardiolipin metabolic process (5); negative regulation of phospholipid metabolic process (8); positive regulation of phospholipid metabolic process (22)
Aspect: biological process
Evidence codes: IDA direct assay; IEA electronic annotation; ISO sequence orthology

Genes annotated directly (2):
- Arf1 (ARF GTPase 1): involved in, IDA PMID:10657240
- Gnb3 (G protein subunit beta 3): involved in, IEA; ISO

Further genes annotated to more specific terms (46):
- Dnajc19 (DnaJ heat shock protein family (Hsp40) member C19)
- Pc (pyruvate carboxylase)
- Pitpnm1 (phosphatidylinositol transfer protein, membrane-associated 1)
- Htr2b (5-hydroxytryptamine receptor 2B)
- Mfsd2a (MFSD2 lysolipid transporter A, lysophospholipid)
- Mtmr1 (myotubularin related protein 1)
- Mtmr2 (myotubularin related protein 2)
- Mtmr9 (myotubularin related protein 9)
- Pitpnm2 (phosphatidylinositol transfer protein, membrane-associated 2)
- Enpp7 (ectonucleotide pyrophosphatase/phosphodiesterase 7)
- Apoc1 (apolipoprotein C1)
- Ldlr (low density lipoprotein receptor)
- Pdgfb (platelet derived growth factor subunit B)
- Pla2g5 (phospholipase A2, group V)
- Fabp3 (fatty acid binding protein 3)
- Erbb4 (erb-b2 receptor tyrosine kinase 4)
- Prkcd (protein kinase C, delta)
- Abca3 (ATP binding cassette subfamily A member 3)
- Scp2 (sterol carrier protein 2)
- Idh1 (isocitrate dehydrogenase (NADP(+)) 1)
- Bscl2 (BSCL2 lipid droplet biogenesis associated, seipin)
- Capn2 (calpain 2)
- Pdgfa (platelet derived growth factor subunit A)
- Apoc2 (apolipoprotein C2)
- Pla2g6 (phospholipase A2 group VI)
- Acsl3 (acyl-CoA synthetase long-chain family member 3)
- Rab38 (RAB38, member RAS oncogene family)
- Spata18 (spermatogenesis associated 18)
- Mir30c1 (microRNA 30c-1)
- Tafazzin (tafazzin, phospholipid-lysophospholipid transacylase)
- Adgrf5 (adhesion G protein-coupled receptor F5)
- Chrm5 (cholinergic receptor, muscarinic 5)
- Dgkh (diacylglycerol kinase, eta)
- Abca2 (ATP binding cassette subfamily A member 2)
- Mir30c2 (microRNA 30c-2)
- Mtmr3 (myotubularin related protein 3)
- Plch2 (phospholipase C, eta 2)
- Phb2 (prohibitin 2)
- Nr1h4 (nuclear receptor subfamily 1, group H, member 4)
- Lpin1 (lipin 1)
- Scarb1 (scavenger receptor class B, member 1)
- Chp1 (calcineurin-like EF-hand protein 1)
- Lpcat1 (lysophosphatidylcholine acyltransferase 1)
- Grpel2 (GrpE-like 2, mitochondrial)
- Htr2c (5-hydroxytryptamine receptor 2C)
- Htr2a (5-hydroxytryptamine receptor 2A)
